Disease: nuclear type mitochondrial complex I deficiency 35
Species: Danio rerio
Database: Alliance of Genome Resources disease annotations
Description: A nuclear type mitochondrial complex I deficiency that has material basis in homozygous or compound heterozygous mutation in the NDUFB10 gene on chromosome 16p13.3.
Identifier: DOID:0112139
Synonyms: MC1DN35; MITOCHONDRIAL COMPLEX 1 DEFICIENCY, NUCLEAR TYPE 35; NDUFB10-related condition
Parent terms: is a autosomal recessive disease; is a nuclear type mitochondrial complex I deficiency
Evidence codes: IEA electronic annotation

Associated genes (1):
- ndufb10 (NADH:ubiquinone oxidoreductase subunit B10): implicated via orthology, IEA based on NDUFB10 (Hsa)
